microRNA set: leukemia inhibitory factor signaling pathway (GO:0048861)
Species: Homo sapiens
Database: miEAA, GO Annotations indirect mature

microRNAs (189):
hsa-miR-3908 hsa-miR-128-3p hsa-miR-4768-5p hsa-miR-4635 hsa-miR-3120-3p hsa-miR-520f-3p hsa-miR-92b-3p hsa-miR-3942-5p hsa-miR-1296-5p hsa-miR-203a-3p hsa-miR-6733-3p hsa-miR-499a-3p hsa-miR-144-3p hsa-miR-7-2-3p hsa-miR-548i hsa-miR-6081 hsa-miR-3922-5p hsa-miR-3927-5p hsa-miR-3924 hsa-miR-5193 hsa-miR-199a-5p hsa-miR-346 hsa-miR-3180-5p hsa-miR-184 hsa-miR-32-5p
hsa-miR-4729 hsa-miR-3692-3p hsa-miR-6864-5p hsa-miR-4804-3p hsa-miR-3658 hsa-miR-548a-5p hsa-miR-3177-5p hsa-miR-6074 hsa-miR-432-5p hsa-miR-548ar-5p hsa-miR-4645-5p hsa-miR-20b-3p hsa-miR-3614-3p hsa-miR-1288-5p hsa-miR-511-3p hsa-miR-548d-5p hsa-miR-4252 hsa-miR-190a-3p hsa-miR-548aq-5p hsa-miR-548l hsa-miR-676-3p hsa-miR-4703-5p hsa-miR-3928-3p hsa-miR-548w hsa-miR-559
hsa-miR-5589-3p hsa-miR-216a-3p hsa-miR-6867-5p hsa-miR-548as-5p hsa-miR-6833-3p hsa-miR-3164 hsa-miR-8054 hsa-miR-2355-3p hsa-miR-4673 hsa-miR-367-3p hsa-miR-1252-3p hsa-miR-4650-5p hsa-miR-548am-5p hsa-miR-8485 hsa-miR-30a-5p hsa-miR-4301 hsa-miR-590-3p hsa-miR-548y hsa-miR-4286 hsa-miR-7-1-3p hsa-miR-615-3p hsa-miR-4272 hsa-miR-30c-5p hsa-miR-27b-3p hsa-miR-548bb-5p
hsa-miR-190a-5p hsa-miR-215-5p hsa-miR-134-5p hsa-miR-330-5p hsa-miR-1303 hsa-miR-512-3p hsa-miR-4785 hsa-miR-6749-3p hsa-miR-548ad-5p hsa-miR-516b-5p hsa-miR-190b-5p hsa-miR-1-3p hsa-miR-5003-3p hsa-miR-548k hsa-miR-548ab hsa-miR-548p hsa-miR-21-5p hsa-miR-26b-5p hsa-miR-4804-5p hsa-miR-223-3p hsa-miR-548ae-5p hsa-miR-125b-5p hsa-miR-548au-5p hsa-miR-199b-5p hsa-miR-363-3p
hsa-miR-30b-5p hsa-miR-548ak hsa-miR-488-5p hsa-miR-890 hsa-miR-4711-3p hsa-miR-4678 hsa-miR-6126 hsa-miR-92a-3p hsa-miR-3118 hsa-miR-302c-3p hsa-miR-1972 hsa-miR-6073 hsa-miR-4720-3p hsa-miR-548ay-5p hsa-miR-510-5p hsa-miR-766-5p hsa-miR-603 hsa-miR-212-3p hsa-miR-513a-5p hsa-miR-3137 hsa-miR-5706 hsa-miR-548c-5p hsa-miR-98-5p hsa-miR-5011-5p hsa-miR-4328
hsa-miR-493-3p hsa-miR-103a-2-5p hsa-miR-223-5p hsa-miR-5100 hsa-miR-451b hsa-miR-192-5p hsa-miR-27a-3p hsa-miR-4789-5p hsa-miR-362-3p hsa-miR-6507-3p hsa-miR-4757-5p hsa-miR-3156-3p hsa-miR-8060 hsa-miR-25-3p hsa-miR-329-3p hsa-miR-4650-3p hsa-miR-6845-3p hsa-miR-532-3p hsa-miR-548o-5p hsa-miR-4501 hsa-miR-4661-5p hsa-miR-4279 hsa-miR-449b-3p hsa-miR-125a-5p hsa-miR-4782-5p
hsa-miR-548av-5p hsa-miR-1277-5p hsa-miR-181c-3p hsa-miR-4304 hsa-miR-335-5p hsa-miR-30e-5p hsa-miR-548j-5p hsa-miR-4473 hsa-miR-30d-5p hsa-miR-6778-3p hsa-miR-526b-5p hsa-miR-6083 hsa-miR-132-3p hsa-miR-3655 hsa-miR-26a-5p hsa-miR-6873-3p hsa-miR-4454 hsa-miR-4708-3p hsa-miR-6820-3p hsa-miR-4766-3p hsa-miR-142-3p hsa-miR-340-5p hsa-miR-660-3p hsa-miR-4778-5p hsa-miR-548h-5p
hsa-miR-3681-3p hsa-miR-548ap-5p hsa-miR-4330 hsa-miR-7852-3p hsa-miR-6744-3p hsa-miR-892a hsa-miR-4760-3p hsa-miR-26b-3p hsa-miR-624-5p hsa-miR-548b-5p hsa-miR-3941 hsa-miR-331-5p hsa-miR-5697 hsa-miR-101-3p
